# KLF16 (KLF transcription factor 16)

Organism: Homo sapiens
Source: ChEA3 tissue library, all tissues
Content: genes co-expressed with the factor in samples of this tissue

Co-expressed genes (300):
REXO1, SCAF1, NACC1, GNB2, ERF, PPP6R1, ZNF865, U2AF2, NELFB, RAB35, RPS6KA4, UPF1, DCAF15, PTBP1, KHSRP, RAVER1, ATXN7L3, CENPB, ANAPC2, FBRS, TRIM28, SF3A2, CSNK1G2, FBXL19, NCLN,
XAB2, IRAK1, ZNF787, MOGS, SART1, GATAD2A, TMEM259, INTS1, STRN4, CARM1, PKN1, AKT1S1, TGFB1, OGFR, PNPLA6, DHX37, SDF4, SZRD1, ZYX, PRPF19, RAB5C, PRKCSH, CTDNEP1, TMEM250, ZNF598,
BAG6, CLUH, VARS1, PRRC2A, HNRNPUL1, DNM2, SLC4A2, APH1A, PLEKHM2, TAOK2, TRAF7, CAPNS1, CHERP, SENP3, ATXN2L, HNRNPL, PTPA, SEPTIN9, CAPN15, ATAD3A, TFE3, SF1, BAX, MAZ, PPP1R9B,
USF2, CIC, PHRF1, PES1, LMNB2, EIF3B, AKT1, RANGAP1, DGKZ, MINK1, PPP1R12C, DDX54, GNAI2, SBF1, GRK2, SBNO2, CHPF2, BTBD2, GRINA, LRRC59, GSK3A, CDC37, BSG, MAPKAPK2, VASP,
SMG5, CSK, CLCN7, PPP1R14B, CLPTM1, CNOT3, MAP2K2, ZDHHC5, CLASRP, SH3BP1, FBRSL1, MED25, SCRIB, GANAB, POLRMT, LONP1, SH3BP5L, MGAT1, IMPDH1, NUCB1, MAFG, WDR1, PRR12, EML3, LASP1,
EIF4G1, PIEZO1, KIAA2013, FLII, MYBBP1A, HSF1, IRF2BP1, WDR81, NDOR1, GIPC1, DAZAP1, EFHD2, HDGF, ATP6V0C, PTPN23, UBTF, RAB1B, GRK6, ZNF777, SYMPK, TKT, CCAR2, MGAT4B, GAK, DPP7,
PCNX3, AP3D1, UBE2M, SLC38A10, TATDN2, CHMP4B, INF2, RPL28, MLLT1, MYO9B, SETD1A, HIRA, PXN, FBXL6, CTDSP1, NCOR2, YKT6, GIT1, PBX2, DAPK3, CCDC71, BCL9L, SEC61A1, ACTN4, ELF4,
CAPN1, ANXA11, ANKRD52, NOP9, H2AX, SLC27A4, EEF2, ELK1, INPPL1, ARHGEF18, DVL1, ABHD17A, POLD1, ISY1-RAB43, ATP13A1, TRABD, ZNF316, SMARCD2, ARHGEF2, TPD52L2, KDM5C, AXIN1, MAP3K11, SHKBP1, CDC34,
ADAM15, MBD3, DNAJC5, ALYREF, INO80E, POM121, WDR5, FURIN, SRF, MBOAT7, MAFK, SNRNP70, EIF4H, CPSF1, LMF2, EIF5A, RBM42, RUSF1, ESRRA, MYH9, AP1B1, MEF2D, PGAP6, CYBA, SPINDOC,
VPS37C, SLC2A4RG, SUPT6H, MEPCE, EHBP1L1, UBALD2, RPUSD1, PSMD3, ZC3H7B, MED15, AMDHD2, GAS2L1, SLC16A3, SUPT5H, DHX34, HNRNPUL2, PCBP1, SRRT, UBE2S, SMPD4, STK11, LRP10, ARFGAP1, PPAN-P2RY11, GAA,
MARK2, HCFC1, LAMP1, NIBAN2, HDAC7, SLC52A2, PPP1R18, MAP2K7, TRAPPC14, ZDHHC8, PLCB3, RNF126, GNB1, TAF15, UNC93B1, SRM, REPIN1, PIP5K1C, TYK2, RNH1, TCF3, PTGES2, GTPBP6, SKI, MAN2B1,
TBC1D10B, CIZ1, AP5Z1, MEN1, MTA1, MAF1, E2F1, AP5B1, MTA2, GRN, DENND4B, PRCC, NEURL4, NOP53, USP5, PPIF, DUS1L, RNF40, STXBP2, INCENP, OAZ1, CTDP1, PIM3, SLC1A5, ARF3
